# TRAF3IP2

Organism: Homo sapiens
Source: miEAA, miRTarBase mature

microRNAs (91):
hsa-miR-106a-5p hsa-miR-106b-5p hsa-miR-1253 hsa-miR-1273h-5p hsa-miR-143-5p hsa-miR-149-3p hsa-miR-150-5p hsa-miR-17-5p hsa-miR-186-3p hsa-miR-20a-5p hsa-miR-20b-5p hsa-miR-2116-3p hsa-miR-214-5p hsa-miR-2392 hsa-miR-24-3p hsa-miR-302a-3p hsa-miR-302b-3p hsa-miR-302c-3p hsa-miR-302d-3p hsa-miR-302e hsa-miR-30a-5p hsa-miR-30b-3p hsa-miR-30c-1-3p hsa-miR-30c-2-3p hsa-miR-3120-5p
hsa-miR-3122 hsa-miR-3145-3p hsa-miR-3152-3p hsa-miR-3689a-3p hsa-miR-3689b-3p hsa-miR-3689c hsa-miR-372-3p hsa-miR-373-3p hsa-miR-3913-5p hsa-miR-411-5p hsa-miR-4284 hsa-miR-4438 hsa-miR-450a-1-3p hsa-miR-4534 hsa-miR-4653-3p hsa-miR-4662a-5p hsa-miR-4676-5p hsa-miR-4713-5p hsa-miR-4728-5p hsa-miR-4731-5p hsa-miR-5089-5p hsa-miR-512-3p hsa-miR-519d-3p hsa-miR-520a-3p hsa-miR-520b-3p
hsa-miR-520c-3p hsa-miR-520d-3p hsa-miR-520e-3p hsa-miR-520g-3p hsa-miR-520h hsa-miR-526b-3p hsa-miR-532-3p hsa-miR-5586-3p hsa-miR-5589-5p hsa-miR-575 hsa-miR-619-5p hsa-miR-6499-3p hsa-miR-6504-3p hsa-miR-6506-5p hsa-miR-6513-5p hsa-miR-6514-3p hsa-miR-6514-5p hsa-miR-6770-5p hsa-miR-6779-5p hsa-miR-6780a-5p hsa-miR-6785-5p hsa-miR-6788-5p hsa-miR-6799-5p hsa-miR-6811-3p hsa-miR-6812-3p
hsa-miR-6814-5p hsa-miR-6821-5p hsa-miR-6832-5p hsa-miR-6847-3p hsa-miR-6858-3p hsa-miR-6872-3p hsa-miR-6883-5p hsa-miR-6888-3p hsa-miR-7106-5p hsa-miR-7151-3p hsa-miR-7977 hsa-miR-8064 hsa-miR-8082 hsa-miR-887-5p hsa-miR-93-5p hsa-miR-98-5p
